GTL1 (AT1G33240) (part 3 of 4)
Arabidopsis thaliana, AGRIS AtRegNet

DAP-seq targets, PMID 27203113, continued:
ABIL3, AGP23, CLC-A, AT4G09649, LDA, AT4G22290, AT2G28625, AT4G28080, TET3, MYB43, CVL1, AT1G31270, RR5, AT3G15900, DGR2, AT2G35075, AT2G19825, SUC7, SADHU5-2, AT2G06810, VPS37-1, AT1G07930, TT1, AT3G28295, MAPKKK7,
MIR868, TT8, AT5G37860, SDH8, AT4G17660, AT3G26530, AT4G18395, AT5G25850, AT2G31990, EIR1, AT5G46780, PSB29, CB5-C, AT4G32330, PUP11, AT1G29720, IRX3, NAC048, AT1G22040, AT2G33490, TRM17, PLP3a, AT1G60200, AT1G20030, DUR3,
scpl1, AT5G01849, BMY3, AT4G14370, AT2G04810, AT4G12917, AT1G66210, AT4G34800, CYP78A5, ATHM3, AGO1, AMT1;4, WRKY32, EDA11, COPT3, AT4G07515, DRP4A, XTH9, CYP707A4, GA20OX1, AT1G08230, MYB23, AT2G23360, AT4G22050, SSP4,
SYP52, CAT3, AT2G04510, AT1G54775, AT1G10586, SPT, AT1G61260, AT1G69610, EXPB4, CML11, AT3G29170, AT5G16230, TIL1, AT1G52565, AT5G49850, AT5G13560, AT3G25280, AT1G63055, AT3G42057, MEE8, AT5G60130, CARA, AT1G69170, AT4G21880, IQD25,
AT1G28160, BBX29, AT1G43897, TOC64-V, AT1G51805, AT2G03931, VOZ1, QUA1, RLP52, AT4G15390, CRU2, ANT1, AT3G28690, AT5G26670, AT2G07600, TTL3, ty2, AT5G66950, AT1G23790, AT4G10500, PELPK1, AT3G09100, AT1G54450, AT5G05600, PAD3,
CIPK16, GEX3, HINT3, AT5G11960, EMF1, IBR5, ZIM, AT2G44280, AT1G66480, AT5G62440, AT4G33560, AT1G35180, MBP1, BSL3, CAT4, AT5G14430, AT4G22400, KUP11, MIOX4, AT4G07947, AT4G32370, AT2G38970, AT2G32275, MYB36, INT4,
AT2G43440, AT3G43980, ARR6, SnRK1.3, AT2G39530, AT3G30420, AT3G26800, PLDALPHA2, AT2G42760, AT1G29630, AT5G51510, HERK1, DEG14, UVH3, AT5G51610, AT4G06652, PUB45, AT-HSFB2B, EPF1, AT5G43530, AT1G33120, AT3G56870, EMB3003, AT1G68735, ATMAK3,
NAC012, CYP707A1, AT1G54530, AT5G28670, AGL33, AT5G52055, AT3G57160, AT5G56390, AT5G51790, AT4G04392, AT2G25670, CRC, YUC4, IMS2, TAT7, TOC120, AT1G64142, NUDT17, AT3G60090, SHV2, AT1G35560, AT2G37730, AT5G44090, TEM1, AT3G26922,
AT4G23910, AT2G12420, AT3G14517, AT5G49440, AT2G12670, AT5G36937, AT4G19380, AT3G05610, GLP6, AT1G71240, AT1G26761, PDV1, PIT1, AT1G26916, CHR34, ORA59, LCR63, PP2-B1, p24delta5, AT4G11430, AT3G30400, XLG2, AT2G25025, AT2G44040, AT3G17110,
AT4G17713, CYP86C3, AT5G06480, UNE10, AT2G42930, AT4G03635, ABCG3, AT3G31440, PPa2, BRG1, AT2G33780, GA3OX1, AT5G56920, AT2G14878, AT4G39404, UCP5, TRM27, AT3G56810, AT5G25600, AT3G19550, NAM, AT3G43970, TBP1, AT4G08038, AT1G51910,
AT2G24834, DFB, MGP, AAE16, UNE1, AT3G03240, SGP2, ENODL4, AT3G12760, AT1G77640, AT2G05190, AT5G01225, ZW18, ATL5, AHP1, HAG1, AT2G15360, AT5G25800, ATL2, AT4G08160, AT2G36040, NAC096, AT3G42850, IDD5, AT5G46875,
KCS12, AT1G07300, scpl44, AT5G38650, AT4G12500, UMAMIT21, AT4G28397, AT4G00890, RNL, HAC2, AT1G29000, LGO, AT3G02250, TRM4, AT5G50136, AT3G52260, AT1G32250, AT4G15610, AT1G33110, AT5G43185, YAB3, BTS, AT4G00467, AT3G07540, PLA-I{gamma}1,
AT4G12060, AT4G13470, ESB1, AT1G51990, AT1G61670, emb1273, AT2G38890, AUG4, AT2G06880, AT4G03450, PI, SHD, RANGAP2, AT4G07339, AT4G08990, GA2OX7, AT4G11213, AT4G39361, IDA, AT5G57100, AT2G03250, PSS1, AT5G39120, AT1G51530, AT2G26190,
ATE1, AT3G29120, REN1, AT1G17830, IGMT2, AT1G17410, TMO6, AT4G07332, AT5G25305, AT2G07270, AT5G48900, EMB1144, AT5G14495, ABR1, CYP708A2, RR12, AT5G37900, AtSec20, AT1G25570, AT2G14660, AT5G27900, AT3G59000, AT5G18650, CM1, AT5G26700,
5PTASE11, BGLU17, AT4G36560, AT2G14520, AT5G45120, AT1G58060, AT1G19230, CYP705A3, PAP1, AT5G05657, AT1G49830, ROPGAP3, GAMMA CA3, AT1G77810, AT1G04570, AT5G43401, AT4G09784, BZO2H1, AT2G13850, AT4G18970, AT4G05076, AT4G15660, PSK1, RGF2, AT4G14615,
AT1G50659, AT3G32455, AT5G22555, CYP78A8, AT5G14280, APL, KRP2, GLIP1, AT1G23150, AT4G06612, GDU4, AT3G23760, AT5G38096, AT3G44096, AT2G35140, AT1G58643, AT5G35073, AT5G26730, AT3G10820, AT5G05090, FRU, BGLU28, AT2G43740, TPS2, FIP1,
AT3G42086, DGK6, SUC1, AT4G31100, DGAT3, AT1G28260, AT5G32450, AT5G52160, MYB37, AT5G25310, ALDH5F1, CYP82F1, CIPK20, AT1G54640, UBP27, AT5G46170, AT2G04800, AT5G35280, AT1G42980, AT5G25210, AT4G18425, AT5G59770, ZFP8, AT5G24350, AT1G68160,
AT3G49230, AT1G21520, AT5G06700, AT3G14560, AT5G50860, AT5G37880, AT4G11310, AT4G27745, AT3G14200, AT5G35680, AT4G29640, AT3G29185, FANCM, AT2G31710, MIR869, AT3G46990, AT2G06930, AT3G31420, AT3G42320, AT4G29090, AT4G07803, RMA1, AT2G17830, AT1G48680, ABCB18,
PR5, ULP1A, CYP79A4P, AT5G37380, AT4G03640, AT5G49180, AT4G04407, AT5G15820, AT1G07990, sks7, MTM2, AT4G10201, AT5G54220, AT1G21500, AT5G38790, AT5G53900, CAMS1, AT5G37478, AT4G04320, AT4G11900, CKS1, AT2G05780, MAP1C, AT1G58007, AT3G30630,
AT4G11230, EMB2745, AT1G31850, HSFA9, bZIP4, TRM9, AT1G35735, NAC077, AT3G01085, AT3G40640, PHT1;6, AT5G54661, HB33, AT2G15695, ATR, AT4G03820, MUB1, AT4G33970, FAO3, AT4G04880, AT5G25790, UGP1, bZIP5, AT2G25970, GPDHp,
AT4G39840, AT2G27775, HB25, STRS1, AT1G51670, AT4G12950, PUM15, AT1G48230, TBL18, AT2G28220, EXPA15, SEC10, AT1G47705, AT1G73110, AT3G06570, UND, TPS11, AT5G44020, AT1G57570, AT2G25185, AT3G54070, AT1G56100, BGLU1, AT1G75050, AT4G07670,
ATE2F2, UPL1, SS2, AT1G56460, AUL1, AT1G43630, AT4G20200, TPS13, AT5G10420, IBR1, HSFA7A, AT3G48550, AT5G47700, AT1G14580, FRS10, AT5G41450, FRS3, AT2G01710, AT5G29624, AT3G05685, ERL1, AT5G45590, PRPL35, AT2G14110, AT3G28850,
AT2G38840, AT3G03400, MUM2, AT2G10840, AT3G59620, AT2G29065, MIR405d, MIR157b, AT1G15680, UBC35, AT4G36230, AT2G39170, AT2G38260, KCS3, AT3G61260, AT3G52240, PDCB4, AT4G12432, AT2G01810, BRC1, AT5G23380, AT5G11080, MIR164c, GID1C, XGD1,
OTS2, AT3G27450, AT3G47100, AT5G04860, ATR2, PPC2, GTR1, AT5G38300, IRX15-L, AT5G24593, AT5G49040, PUM25, AT4G06596, AT5G10390, AT3G22415, AT4G37570, AT1G33250, AT1G22110, AT2G35744, SHM7, AT5G37870, ASF1B, ZIFL2, AIR3, AT1G18470,
AT4G12930, AT1G50603, CAT6, AT5G25010, AT1G60400, AT3G01516, AT3G32387, RABG3E, BBD1, AT1G21323, TIP5;1, AT1G20950, AT3G32130, PP2C74, AT3G28480, AT3G28110, AT2G16405, AT3G25795, AT3G19940, CYCA2;1, bZIP68, AT3G58300, AT5G53620, AT4G31830, AT4G20230,
ELP, LUG, AT5G19710, NRAMP2, AT1G61880, MLO12, AT5G66770, APD1, AT5G27220, AT2G28085, NAC099, AT1G19960, ACT12, SOS1, AT2G17710, AT1G48953, FLA15, AGL81, AT1G73660, CRF7, AT3G58770, AT2G45700, MES15, AT5G26622, WRKY41,
CRK27, AT4G24820, AT2G05700, WRKY8, AT1G03040, AT5G46000, AT4G31805, AT2G20330, AT5G60980, AT5G42730, AT2G25800, MIR862, AT5G11620, AT5G53780, AT5G27830, AT4G15670, POLA2, AT4G38520, GA20OX4, AT1G79170, AT1G48450, AT5G02025, AT2G15017, AT4G26910, XTH28,
AGL13, AT3G50730, GLY2, MAP65-1, AT4G08780, AT1G14710, AT1G31690, ACD6, AT1G66060, AT4G02880, PATL2, AtATG18a, MIR164b, AT1G73550, AT4G08200, AT2G44510, Cand8, PYL11, RHS8, AT4G30750, AT1G70280, AT4G16530, AT5G28235, AT5G05020, AT5G45560,
AT3G57020, AT1G23950, AT1G12330, AT1G72760, LHB1B1, NPU, AT5G42360, LFY, PIP5K1, AT3G43910, HEMD, AT5G46160, TT16, AT2G23148, AT3G43146, AT1G35950, LUL3, ROPGEF6, AT4G15980, AT3G07300, AT1G72820, AT3G43660, LBD27, SGP1, AT3G14205,
AT2G03930, MCM4, ASP5, AT3G52530, AT2G24750, AT1G43666, AT5G41590, GCR1, AT2G05830, AT1G47670, SNOR108, CAM5, AT2G07330, AT5G48490, PIRL2, CRF12, PGSIP7, PMSR3, AT5G45840, AT2G47440, ARI16, AT3G47400, SDE3, AT2G04200, PPC1,
TRM20, BRG2, AT3G59926, AT4G08420, ACT8, AT1G08940, GAMT2, AT5G41605, TET14, AT3G28260, ACR4, AT3G27327, VND1, AT1G69420, ACO1, AT2G46360, AT5G07360, AT1G23620, AT4G35080, SD1-13, AT1G58320, AT3G04490, WRKY56, TT10, AT2G24110,
LAS1, AT1G44810, AT3G30390, FRO1, AT5G39030, AT3G53690, THI2.1, AT4G14240, TRM28, AT5G06370, GATA6, AT5G08505, HA1, TOM3, AT4G08949, SWN, WAVH1, AT1G78110, AT4G19950, sks11, AT3G05150, BGLU46, AT3G43590, AT2G26840, CYP706A5,
AT3G06125, AT4G07452, TLP1, SCRL20, XTH7, AT2G43090, AT1G05840, AT5G38690, AT5G28400, AT5G46890, ARLA1C, AT5G56240, LCR12, AT5G15400, AT1G28750, AGP16, AT4G08263, CYP71B37, AT1G52942, AT5G62970, AT1G18290, AT1G50575, ANAC026, AT3G14380, AT1G66860,
AT2G19890, AT1G25682, ATG8G, AT4G26485, DEG3, AT1G28280, AT1G62070, AT4G17990, AT2G17525, emb2742, AT4G27052, AT5G39370, AGF1, AT2G37435, FBH2, AT3G59068, AT2G31540, AT2G32240, AT3G18050, NADP-ME1, SR1, AT2G12900, AT2G14060, AT5G37381, AT2G19130,
AT5G48595, DI21, AT3G26935, TBL26, AT2G34585, AT2G15765, AT3G55470, AT2G33200, AT3G06962, NET4B, AT1G53980, AT2G41225, AT5G49780, AT2G19630, WPP1, GORK, AT1G54215, AT5G15570, CYP81F2, AT2G16410, AT3G62336, AIR1, ZIP10, AT2G04045, TDR1,
EML2, AT1G62305, AT5G06560, AT3G21360, AT4G34035, AT5G45730, AT4G13550, AT1G43300, AT2G28790, AT5G44860, AT1G55400, AT4G33710, AT2G27500, ABI2, FAD2, AT3G42054, MYB77, AT2G01900, AT5G54090, DEK1, HK5, SCPL9, MBD1, AT4G15545, ABCB28,
AT2G35380, AT5G01860, AT4G25260, BG5, AT4G29710, AT4G36850, ATM2, AT2G14700, AT2G10730, MYB15, AT5G02990, LACS9, AGL90, AT1G30455, VAP27-1, LDL3, AT4G11100, AT1G73510, TMN6, AT4G04276, RR3, TPPB, AT2G15740, AT5G28886, AT2G44430,
AT5G35118, CESA10, ADF9, TT2, AT5G35805, AT5G50140, AT3G21920, AT2G27229, GASA4, ERF8, AT2G17860, CYP705A8, AT5G49470, HB5, AT1G17330, GILT, AT1G65950, AT4G08035, IAA13, AT1G14730, AT2G46550, COPT1, NF-YB11, AT2G36261, MENG,
AT4G14020, MES11, LARP1c, AT1G35630, SGF29b, AT5G07380, ABCG11, AT5G60553, AT5G27238, TAS1C, AT5G60800, AT1G61667, KRP6, AT2G12408, EFE, AT5G17820, AT3G04150, CYP705A23, AT2G30350, ACBP5, AT3G30746, AT1G43781, PDE345, AT4G24880, AT2G06095,
GAUT1, AT4G14060, ATCES1, IAA8, GLP10, AT4G10140, AT5G41760, AT5G02070, CYP709B3, CHX2, AT1G68810, AT1G24530, NUDX13, AT3G19520, AT1G55535, AT4G04601, AT3G09540, AT3G26260, EMB2788, AT1G10640, MYB117, AT5G35570, AT4G30790, AT3G59580, AT3G43270,
AHL20, AT4G18070, AT1G33300, AT5G16375, MYC2, SP1L1, AT1G64450, AT4G08410, AT5G28170, AT2G12385, AT1G26350, AT2G28680, AT1G80580, AT5G60700, AT3G19850, AT2G41830, AT5G35076, AT4G19050, SSL2, AT5G45595, AT5G36990, AT3G16180, LPPgamma, WDR55, AT5G28672,
YLS7, AT5G25240, AT4G19730, AT5G28143, AT3G44980, AT2G19880, MC8, AT1G63855, GSL12, AT3G46904, AT3G46500, NAC3, PSK4, AT5G02660, ACR5, AT5G03580, BMY2, ARF9, AT1G71528, GAPC2, PUB22, AT5G66550, AT1G08180, AT2G28450, AT3G08650,
VIP4, AT1G49360, AT1G47980, SAE1A, AT4G01390, AT3G05155, AT4G26350, PHT1;2, MBD5, MYB104, AT5G28560, PUX4, NAC007, GulLO3, AT2G20500, AT2G42885, AT4G07425, RCAR3, GS2, AT2G39980, BZIP9, AT5G49370, TPS10, MCT1, AT5G13181,
AT3G46901, CYP71B22, AT4G18260, AT4G39970, AT1G61660, EXPB2, DFL1, AT4G10170, AT2G03565, WRKY22, AT5G17460, AT3G06750, AT5G03870, AT5G42635, GolS4, AT1G37113, CalS7, AT5G23890, DAYSLEEPER, HIS4, CDS2, AT1G60060, IBS1, XTH8, AT5G35100,
AT4G39795, AT1G26520, AT5G19240, AT1G67240, MYB17, AT1G77765, AT3G05180, AT1G24212, AtMT4b, AT5G24820, ZYP1b, BRXL4, AT5G25757, AT4G08230, CCD7, AT1G33615, AT3G13650, AT2G31290, ATG2, GLR1.1, POK2, PLL1, AT1G30340, AT1G32280, COL5,
AT2G21185, AT1G55820, TMT2, AT1G54280, AT2G04080, AT1G33260, VAMP727, AT1G34510, AT3G12830, PFD5, AT2G05670, AT5G29560, AT5G38910, AT2G03580, AT5G32470, AT4G23040, GEK1, AT3G42542, AT5G60570, AT2G21480, AT4G07825, AT1G70360, ECT8, AT1G05980, HWS,
AT2G07700, ILL1, AT2G19010, DES-1-LIKE, FMO GS-OX1, AT3G42870, AT1G27120, AT1G74875, AT4G06571, AT5G04120, AT2G14080, GSTU21, AT3G02100, NQR, AT3G57340, AT4G09987, AT1G35490, MYB108, AT1G75388, AT5G41900, IAA14, MIR850, Prx37, AT4G35987, AT3G49280,
AT1G34500, AT2G01870, CYP702A2, AT5G28605, AT5G63170, AT5G30870, AT3G13226, GLT1, AT1G22140, AT3G50790, AT5G05598, AT4G18580, AT4G13996, ATLP-1, LCR69, AT1G51250, SERK1, AT1G21950, GRF5, DML3, AT1G46840, LOL2, EXPB1, IAA6, sks13,
AT2G18090, CYP71A12, AT1G67105, CCS, DOT5, AT1G37000, AT4G27240, AT2G43445, ATG8B, AT1G36910, EXP26, AT2G14661, MIR168a, AT1G70970, ROPGEF1, AT1G75460, MYB25, GGP1, AT3G43420, AT1G70782, MBD02, AT5G04045, AT1G58025, AT3G44713, ROT4,
BIP1, AT4G30830, ARK3, AT5G33251, AT4G15160, AT4G30970, AT3G10590, AT5G38378, AT3G60580, AT1G08735, APT5, HSP81-3, NIT3, AT1G22180, AT2G02370, SHW1, SP1L4, ABCA2, Tudor2, AT4G10265, MYB114, AT1G61730, IMPA-5, AT3G55820, AT4G16024,
AT2G32795, AT5G36000, AT2G43110, AT5G66480, AT2G41178, CCR3, AT1G63010, TPPF, ROPGEF14, AT1G27090, AT5G50111, AT3G47342, APC8, AT5G56570, AT4G09440, AT4G34881, AT1G36150, AT5G08650, EMB3105, AT4G23540, GLX2-5, IPT4, AT3G18640, PIRL8, DOF2,
BGLU45, AT5G22340, AT2G47050, AT4G03376, MYB59, AT5G59350, CID11, AT4G18690, AT5G17410, AT1G30925, AT3G43522, PAS1, AT2G38304, AT4G03890, RPT2a, GolS7, AT4G10450, AT3G11130, AT3G48208, PDCB1, AT1G68930, AT5G05365, AT4G17480, CYCD6;1, AT4G27580,
EMB2773, AT2G10590, AT1G29100, AT2G05750, AT1G62975, PAP19, AT5G49600, AT3G18282, TTL1, CYP78A9, AT4G32990, AT3G12420, EXO70H5, XIP1, AT1G04501, AT1G36675, AT2G23330, GA2OX2, INV-E, AT3G59440, AT4G11876, AT5G57340, AT5G12236, AT5G49800, TBL4,
AT5G23235, AT1G43040, AT1G44940, PYL3, BGLU18, KNU, AT3G09950, AT4G06536, AT4G15620, BAM1, AT4G05087, AT4G32000, AT4G08340, AT3G17060, SCI1, SADHU3-1, AT3G57960, NOGC1, AT4G21745, AT1G35780, AT5G23100, UMAMIT45, AT2G42420, EDA6, AT5G40320,
AT2G14290, AT2G06830, QQS, AT3G45110, AT5G56530, AT1G24570, INVH, AT3G30150, bZIP44, SRF5, UMAMIT8, USPL1, AT1G14455, AT3G43352, LCR35, AT4G08691, AT1G59835, CLE14, PUB12, PDIL1-1, AT5G34871, AT2G38990, SINAT2, AT4G33940, AGL97,
CAB3, FUM2, AT3G25490, AT3G28900, PME61, AT2G04235, AT2G40440, BGLU12, AT4G32900, SPS2, AT2G14605, AT3G07870, AT5G40140, NAT8, AT3G30835, AT1G41860, ERF11, AT2G40020, ETO1, GH9B6, AT2G35470, AT5G64500, AT5G16120, AT2G41890, LCR30,
AT4G35070, AT3G51210, ATDAD1, HB53, AT3G29105, AT5G50175, AT1G20875, AT1G13410, AGO6, AT3G02910, AT3G61200, ELF4-L1, AT2G32160, AL7, AT2G13115, GATL3, AT3G53965, AT3G02315, AT1G19540, AT3G51750, AT2G12935, AT1G05650, AT4G26660, AT5G52940, PUM3,
BIGYIN, SPL10, UGD2, AT2G20360, AT3G43740, AT1G50630, MEMB11, AT1G71866, AT3G16750, AT4G13575, AT5G51500, HSD2, AT5G28260, AT1G55200, AT1G12470, AT5G42310, WRKY24, AT1G43280, PI4K GAMMA 7, MUB6, AT5G56140, AT5G02450, SP1L2, AT5G45780, AT2G13300,
NRT1:2, PA2, MTO1, GrxC5, AT2G22750, AT1G62120, AT5G03100, EXO70F1, AT2G37030, STOMAGEN, AT3G46110, ALG3, AT3G24542, AT5G08010, AT1G57550, AT4G07031, TT12, AT4G08090, AT1G36970, AT5G66658, GH9B15, EXLB1, AT2G25430, PIP1B, AT3G28550,
AT1G70020, AMSH3, SRS3, cwINV4, AT3G11280, FIO1, DDB2, ABCA7, AT2G04063, AT3G32035, PRE1, AT1G22250, TRM21, BSK3, CIPK1, AT3G48450, AT4G21366, AT1G23000, AT2G26790, GMI1, AT1G62480, ACD2, AT4G12810, C4H, AT3G43340,
AGL24, AT2G15850, AT5G43190, AT3G56680, AT2G39280, AT2G39920, AT2G01800, RHD6, AT1G27430, AT4G22030, AT2G36570, AT1G34750, AT1G34660, ACS6, AT5G50780, AT1G47690, AT2G27505, AT2G01510, LCR, AT5G35914, TSF, AT1G32730, SCRL9, AT3G30330, AT3G48570,
NAS4, AT4G29033, AT2G47500, AT3G30380, AT5G20700, FBA4, GALT1, AT3G22540, AT4G06750, AT3G29830, AGL44, AT1G47350, AT5G22990, WOX10, AT3G17050, AT2G31080, AT3G27570, AT2G13450, NUDT4, DCP5-L, AT3G48210, AT1G21370, MIF2, ARP2, AT3G51150,
AT2G07640, TRN1, AT1G56553, AT5G49250, AT1G70270, AT5G28463, TCTP, AT5G11970, AT3G25727, SNRK2.9, SNOR30, AT1G30580, AT1G57760, AT1G52696, MLO9, AT5G65320, AT2G05420, AT5G08110, AT1G69590, AT3G23750, NHX3, AT1G41840, AT2G32110, AT3G29270, AT4G25090,
AAE2, CYT1, NHX4, AT3G05152, AT4G18340, PHB, NF-YA5, AT2G18190, AT5G58000, AT5G29026, AT1G49370, AT1G31319, AT1G27820, AT4G03090, AT1G30160, AT2G12640, ABCG34, AT4G08695, TBL39, MUB4, AT5G63690, AT3G25577, AT4G15680, KT1, CUL4,
AT1G53950, HMG1, AT1G49560, AT5G66600, HAI2, AT5G20080, VPS26B, AT1G57620, WRKY7, AT3G07180, AT3G19100, AT1G34470, RKF3, AT5G02440, AT5G44350, AT5G52272, PRX52, AT1G43835, AT2G13125, AT4G33985, RNS3, AT2G13900, LCR38, ARG1, AT1G06060,
CNGC12, AT1G12320, AT4G30350, SCRL3, AT2G06370, AT2G24690, SCPL45, G3Pp1, HB17, SAB, AT2G21860, AT1G52700, AT2G13460, PKp3, AT1G01320, AT4G05581, AT2G34610, AT2G45120, AT4G32605, AT1G51810, AT4G37850, AT5G53030, AT5G54531, AT1G34640, AT3G30803,
AT2G41670, AT3G02530, AT1G25240, AT4G26005, AT1G43610, AT4G36820, AT3G30685, sks9, GPAT6, AT1G19330, HHP2, AT1G04684, BARS1, RHC2A, MAPKKK5, AT4G32670, AT2G12660, AT5G45530, AT4G28703, FMA, LPA3, LTP4, AXR3, AT5G63940, AT4G38370,
AT5G24180, RAC2, AT5G64735, AT5G52380, AT1G66020, AT2G07120, CW14, AT5G62865, AT1G73570, AT5MAT, MC4, AT3G27809, AT1G12380, AT5G10530, AT4G08260, AT5G09240, AT2G26882, AT3G45420, AT2G30310, AT1G06070, AT5G11130, AT1G73600, AT5G03435, PDE329, AT1G63835,
NIT2, AT5G54530, AT2G41710, PBD2, AT5G08305, AT4G02900, GLOX1, CDPK2, AT5G42504, PTEN1, AT3G29771, DJ1F, AT5G35710, AT1G31780, LpxA, IAA30, AN3, CVP2, AT1G66855, AT1G37037, AT2G06960, AT2G24170, CAD6, AT5G41250, GSL11,
AT5G41780, AT2G12330, AT4G08056, AT1G43723, AT4G17700, AT1G26800, MUG1, AT5G51812, AT4G37950, AT1G67510, AT3G13010, BRD4, GLR2.7, WAG2, MAF1, WOX13, AT5G53010, HSFB3, AT1G42393, AT1G51355, AT1G61450, AT4G06525, AT3G15590, AT1G65780, AT3G43170,
AT3G14840, AT1G35270, AT3G20720, BSK2, AT1G55100, AT3G05400, AGL46, AT5G05190, AT4G37210, UBC25, AT2G42050, AT1G10990, MYB94, AT1G10750, PRK, AT1G78995, AT3G54240, AT1G55280, UGT78D1, AT3G23940, FP3, AT2G32020, AT5G35375, AT3G51620, AT1G80133,
AT2G05820, NIP1;2, AT2G26050, AIB, AT1G61740, AT2G40460, AT5G13475, AT1G29530, AT2G39360, ABCC13, AT5G17830, BCAT4, AT3G23200, AT2G30160, AT2G23450, AT2G38380, HTH, AT4G06502, AT2G18070, AT5G64420, AT5G63070, SIP2, UMAMIT22, DER1, AT5G19170,
CAM6, YUC6, AT2G07100, AT4G06608, AT1G66235, FAD3, AT1G69070, ALF4, PR5K, AT5G41100, CLPP4, AT1G44140, MIR844, AT1G47813, AS1, AT1G36880, MAD1, AT1G02700, AT5G62140, AT4G10830, AT2G11390, COQ3, LARP6a, AT2G13295, AT1G04680,
AT1G02460, AT5G40110, XXT5, AT4G07496, ACR7, AT3G62280, AT1G55690, AT1G47410, GH3.9, HB22, XTH30, RTFL3, FLA13, TPK2, AT5G54360, KUP5, TO2, MEE34, WIP2, AT5G08520, RIPK, NIG, MIR397a, SADHU1-3, AT4G30410,
HSF A4A, AT3G29260, AT1G04040, AT4G29360, AT1G71870, FUT12, AT5G35045, CYP705A19, AT1G56490, VEP1, AT4G21895, HUB1, AT3G22580, AT5G22550, AT5G35935, WRKY64, SYP32, ABCG13, PGR5-LIKE A, AT2G25010, AT1G49090, CMPG1, AT3G42553, AT3G55390, PFA-DSP2,
AT4G08310, AT2G22600, AT5G12880, ARK2, AT2G37130, AT5G20045, AT4G18250, AT5G49540, AT4G08280, AT4G16444, AT1G56210, ATJ1, AT5G35756, NAC050, AT5G48460, AT2G16890, AT3G50020, AT3G42155, MIR418, HK1, GPT1, AL3, AT2G12720, AT1G49750, AT3G01350,
AT4G06642, DGL, AT5G25560, GSTF12, EDR1, WRKY70, UMAMIT14, AT1G51820, GATL10, AT5G35950, AT2G05760, AT1G74470, AT1G66180, AT2G36950, AT4G13400, AT5G26114, RGLG3, AT3G11490, AT4G09170, RLP21, AT4G36370, AT5G35250, AT5G26749, CYP96A9, RBL7,
PP2-A3, AT4G18372, DDI1, AT5G10190, AT5G26630, AT1G23270, ATPMEPCRD, NDL3, AT5G19090, AT5G26090, PSRP2, AT3G49630, AT2G12540, AT3G50050, AT5G28469, AT5G09940, AT2G28605, AT5G03950, AT5G23870, AT3G30391, AT1G58010, AT3G59130, AT5G15690, AT4G34670, AT3G59200,
AT5G33420, MTR4, AGL8, AT5G37940, AT2G25690, RLM3, ROPGEF5, AT3G20300, EGY1, AT3G08620, NAC001, AT2G27060, AT5G16800, FAR8, MEE38, AT1G22160, AT5G47900, LBD20, SADHU1-2, AT5G12043, RPS10, AT4G24790, AT1G15200, CYP71B26, PLT1,
VEL1, AT5G11820, AT5G06330, AT2G04036, AT3G62790, EDA16, AT5G25750, AT1G33415, AT4G14548, AT5G32613, HCF208, NSP3, AT1G67340, AT4G04460, AT2G19180, PUP18, AT3G23960, LAS, AT5G47480, AT1G48745, GER3, AT2G10265, RAD23D, AT4G00940, NPQ6,
ATR1, SRS4, AT2G41810, ERF10, AT3G58930, SCPL13, CDKE;1, RTFL21, GHS1, AT3G43050, AT5G28491, FIE, AT5G50310, AT5G57126, THO2, AT1G77460, TLL1, CYP724A1, AT2G32885, AT5G15300, AT4G28340, AT3G01760, AT2G31220, AT4G11540, TK1b,
AT5G56520, mtACP2, AT2G40530, AT4G10290, NAT12, AT2G47550, SHN2, SFR6, SBTI1.1, AT1G76210, AT3G28985, AT1G35120, RTFL10, EMF2, AT1G19086, AT1G76110, NUDT6, AT1G48330, PP2-B2, DGK7, MSBP1, CLASP, BPC3, AT4G11340, TAT3,
AT2G40800, AT5G60190, FIB2, GDPD3, AT1G52415, AT1G23100, AT4G22000, AT2G15045, AT5G42965, AT1G31310, AT1G75620, AT5G04250, AT1G72240, JAZ10, VPS28-1, AT1G68500, AT2G21237, PUP17, AT2G19796, AT3G17560, AT4G09090, IQD18, GATL5, AT1G47465, AT4G20830,
AT1G31250, RSL1, AT1G73200, AT3G05410, AT1G29290, AT4G00530, AT5G11660, PAP2, AT2G40520, AT3G07350, AT1G44760, AT1G72220, ATHB13, AT1G75090, AT2G02520, PTAC13, AT3G52990, BEH1, AT2G11400, AT3G30839, AT2G30690, AT2G06125, AT5G40860, WRKY53, AT3G54500,
ULP1D, ABCA1, AT4G13266, AT5G29805, AT2G07020, GRF2, AT1G51830, AT2G20060, AT5G36280, BRL2, XRN4, ABCG18, RGXT1, MC5, MIR157a, AT3G15330, hemb2, AT3G45790, AT5G27800, AT4G22750, RIK, PP2-B12, AT1G07650, AT5G35180, RNS1,
AT4G03800, AT4G08033, CDT1B, HSFA3, CYP716A2, AT2G21300, AT2G23870, AT3G04300, AT3G30841, AT1G76878, AT5G52882, IGMT5, AT2G43420, AT1G43860, AT5G02570, AT4G36988, ETP2, SZF1, AT4G20320, AT1G35290, OST1, AT2G17630, AT3G31450, AT5G33370, AT4G12050,
AT5G17510, AT4G08091, RAN1, FPF1, AT4G25410, AT3G14431, AT5G21280, AT3G47610, AT4G04635, Mfl1, AT4G06618, TOE3, LCR47, AT5G53270, AT1G70550, ARF10, AT5G34866, AT2G05260, AT5G50170, CAF1, AT4G15140, ACHT4, AT4G18300, YUC9, CYP81F4,
AT2G30530, AT5G38830, AT2G16690, AT2G32560, AT2G07310, AT1G74150, AT5G58930, PRS, APRR2, MIRO2, VTE5, AT3G24670, AT1G51538, AT1G19840, NDR1, AT3G62620, UMAMIT13, VDD, BXL3, HDG9, CML23, ALD1, TOPP8, HMG2, AT5G57150,
AT3G28540, AT1G35250, AT5G25754, LUP5, ERD10, AT5G35605, AT2G17060, AT1G52680, AT1G05910, IQD16, ABS2, AT2G14378, EXO70E1, SCL3, AT2G17723, EMB93, MIR775, AT1G52610, AT5G50150, AT2G10608, AT5G45310, AT2G47850, AT3G22945, AT1G29770, AT5G08360
